# PMC3102668-pone.0019774.s021.xls-LR6 Vs LR5-up Regulation-Pig Gene Symbol

Organism: Homo sapiens
Source: Enrichr library Rummagene signatures
Set type: gene sets mined from supplementary tables of open-access papers
Resource: https://rummagene.com/

Labelled up (62):
- UGP2 (UDP-glucose pyrophosphorylase 2)
- DDO (D-aspartate oxidase)
- PFKM (phosphofructokinase, muscle)
- ATF4 (activating transcription factor 4)
- ECI2 (enoyl-CoA delta isomerase 2)
- ANGPTL4 (angiopoietin like 4)
- HSP90AB1 (heat shock protein 90 alpha family class B member 1)
- DLD (dihydrolipoamide dehydrogenase)
- HADHA (hydroxyacyl-CoA dehydrogenase trifunctional multienzyme complex subunit alpha)
- CPT1B (carnitine palmitoyltransferase 1B)
- OGT (O-linked N-acetylglucosamine (GlcNAc) transferase)
- GOT2 (glutamic-oxaloacetic transaminase 2)
- RYR1 (ryanodine receptor 1)
- CS (citrate synthase)
- IDH3B (isocitrate dehydrogenase (NAD(+)) 3 non-catalytic subunit beta)
- PGK1 (phosphoglycerate kinase 1)
- SUCLG1 (succinate-CoA ligase GDP/ADP-forming subunit alpha)
- ACY1 (aminoacylase 1)
- SLC2A4 (solute carrier family 2 member 4)
- CKM (creatine kinase, M-type)
- MYL11 (myosin light chain 11)
- HSP90AB3P (heat shock protein 90 alpha family class B member 3, pseudogene)
- HSPA5 (heat shock protein family A (Hsp70) member 5)
- DLST (dihydrolipoamide S-succinyltransferase)
- ADSS1 (adenylosuccinate synthase 1)
- HSD17B4 (hydroxysteroid 17-beta dehydrogenase 4)
- CAT (catalase)
- LDHB (lactate dehydrogenase B)
- ACO2 (aconitase 2)
- PPP1R3C (protein phosphatase 1 regulatory subunit 3C)
- ATP5F1A (ATP synthase F1 subunit alpha)
- ATP2A2 (ATPase sarcoplasmic/endoplasmic reticulum Ca2+ transporting 2)
- ACADS (acyl-CoA dehydrogenase short chain)
- PKM (pyruvate kinase M1/2)
- PLA2G7 (phospholipase A2 group VII)
- FABP3 (fatty acid binding protein 3)
- COX7C (cytochrome c oxidase subunit 7C)
- SOD2 (superoxide dismutase 2)
- GADD45A (growth arrest and DNA damage inducible alpha)
- TPM3 (tropomyosin 3)
- MAPK12 (mitogen-activated protein kinase 12)
- FMO1 (flavin containing dimethylaniline monoxygenase 1)
- SDHD (succinate dehydrogenase complex subunit D)
- ECH1 (enoyl-CoA hydratase 1)
- CFL2 (cofilin 2)
- PGAM2 (phosphoglycerate mutase 2)
- PLN (phospholamban)
- ACADL (acyl-CoA dehydrogenase long chain)
- PSMC5 (proteasome 26S subunit, ATPase 5)
- GPX3 (glutathione peroxidase 3)
- PPP2CA (protein phosphatase 2 catalytic subunit alpha)
- ACADM (acyl-CoA dehydrogenase medium chain)
- AHCY (adenosylhomocysteinase)
- PPP1CB (protein phosphatase 1 catalytic subunit beta)
- PCK2 (phosphoenolpyruvate carboxykinase 2, mitochondrial)
- MYH2 (myosin heavy chain 2)
- GPAT4 (glycerol-3-phosphate acyltransferase 4)
- MYH7 (myosin heavy chain 7)
- GPI (glucose-6-phosphate isomerase)
- CKMT2 (creatine kinase, mitochondrial 2)
- GLUL (glutamate-ammonia ligase)
- ENO3 (enolase 3)

Study: PMC3102668
